hoxb4
Homo sapiens, Harmonizome dataset GeneRIF Biological Term Annotations

homeobox B4. This gene is a member of the Antp homeobox family and encodes a nuclear protein with a homeobox DNA-binding domain. It is included in a cluster of homeobox B genes located on chromosome 17. The encoded protein functions as a sequence-specific transcription factor that is involved in development. Intracellular or ectopic expression of this protein expands hematopoietic stem and progenitor cells in vivo and in vitro, making it a potential candidate for therapeutic stem cell expansion. [provided by RefSeq, Jul 2008] (NCBI Entrez Gene Database, 3214)

Set type: biological term
Association: gene-biological term associations from literature-supported statements describing functions of genes
Measurement: association by literature curation

Genes (16):
- HOXB4 (homeobox B4)
- HOXA4 (homeobox A4)
- MEIS1 (Meis homeobox 1)
- HOXB3 (homeobox B3)
- HOXA9 (homeobox A9)
- GATA2 (GATA binding protein 2)
- MYC (MYC proto-oncogene, bHLH transcription factor)
- ABCB1 (ATP binding cassette subfamily B member 1)
- HOXA5 (homeobox A5)
- ALX4 (ALX homeobox 4)
- HOXB2 (homeobox B2)
- HOXA10 (homeobox A10)
- NUP98 (nucleoporin 98 and 96 precursor)
- MIR23A (microRNA 23a)
- BMI1 (BMI1 proto-oncogene, polycomb ring finger)
- NFYA (nuclear transcription factor Y subunit alpha)
